Organism: Homo sapiens
Source: miEAA, miRWalk GO mature

microRNAs (27):
- hsa-let-7a-5p
- hsa-let-7b-5p
- hsa-let-7c-5p
- hsa-let-7d
- hsa-let-7d-5p
- hsa-miR-103a-3p
- hsa-miR-107
- hsa-miR-125b-5p
- hsa-miR-130a-3p
- hsa-miR-130b-3p
- hsa-miR-154-5p
- hsa-miR-16-5p
- hsa-miR-18a-5p
- hsa-miR-192-5p
- hsa-miR-215-5p
- hsa-miR-221-3p
- hsa-miR-222-3p
- hsa-miR-296-3p
- hsa-miR-29a-3p
- hsa-miR-29c-3p
- hsa-miR-320c
- hsa-miR-335-5p
- hsa-miR-374a-5p
- hsa-miR-375-3p
- hsa-miR-425-5p
- hsa-miR-519a-3p
- hsa-miR-98-5p

microRNA set: GO0055013 cardiac muscle cell development
